GO term: acyl-CoA oxidase activity
Species: Bos taurus
Database: Gene Ontology annotations
Description: Catalysis of the reaction: a 2,3-saturated acyl-CoA + O2 = a (2E)-enoyl-CoA + H2O2.
Identifier: GO:0003997
Parent terms: is a oxidoreductase activity, acting on the CH-CH group of donors, oxygen as acceptor
Child terms with annotated genes: very-long-chain fatty acyl-CoA oxidase activity (1); medium-chain fatty acyl-CoA oxidase activity (1); long-chain fatty acyl-CoA oxidase activity (1)
Aspect: molecular function
Evidence codes: IBA biological aspect of ancestor; IEA electronic annotation; ISS sequence or structural similarity

Genes annotated directly (5):
- ACOX1 (acyl-CoA oxidase 1): enables, IEA; ISS
- ACOX2 (acyl-CoA oxidase 2): enables, IEA
- ACOX3 (acyl-CoA oxidase 3, pristanoyl): enables, IEA
- ACOXL (acyl-CoA oxidase like): enables, IEA; IBA
- CRAT (carnitine O-acetyltransferase): enables, IEA
